Organism: Danio rerio
Source: Gene Ontology annotations
Aspect: molecular function
Evidence codes: IBA biological aspect of ancestor; IEA electronic annotation; IGI genetic interaction; IMP mutant phenotype

Genes annotated directly (8):
- map2k4a: enables, IEA
- map2k4b: enables, IEA; IBA
- map2k6: enables, IEA; IBA
- mtmr8 (myotubularin related protein 8): enables, IMP PMID:20815916
- pbk: enables, IEA
- rap1b (RAP1B, member of RAS oncogene family): enables, IGI with ZFIN:ZDB-MRPHLNO-070519-1, ZFIN:ZDB-MRPHLNO-070519-2 PMID:26280580; IGI with ZFIN:ZDB-MRPHLNO-070519-1, ZFIN:ZDB-MRPHLNO-070519-2, ZFIN:ZDB-MRPHLNO-151208-5 PMID:26280580
- si:ch211-171h4.3 (si:ch211-171h4.3): enables, IBA
- si:dkey-8e10.3 (si:dkey-8e10.3): enables, IBA

GO term: MAP kinase kinase activity
Catalysis of the concomitant phosphorylation of threonine (T) and tyrosine (Y) residues in a T-X-Y motif in the activation loop of a MAP kinase (MAPK) substrate.
Identifier: GO:0004708
Synonyms: ERK activator kinase activity; MAPK activator activity; MAPKK activity
Parent terms: is a protein serine/threonine/tyrosine kinase activity
